myosin I complex
Aspergillus nidulans FGSC A4, Gene Ontology annotations

A myosin complex containing a class I myosin heavy chain and associated light chains; myosin I heavy chains are single-headed, possess tails of various lengths, and do not self-associate into bipolar filaments; myosin I complexes are involved in diverse processes related to membrane traffic and cell movement.

Identifier: GO:0045160
Parent terms: is a unconventional myosin complex
Aspect: cellular component
Evidence codes: IEA electronic annotation

Genes annotated directly (1):
- myoA: part of, IEA
